# mating behavior

Organism: Candida albicans SC5314
Source: Gene Ontology annotations
Aspect: biological process
Evidence codes: IMP mutant phenotype

The behavioral interactions between organisms for the purpose of mating, or sexual reproduction resulting in the formation of zygotes.

Genes annotated directly (2):
- CPH1 (homeodomain family transcription factor): acts upstream of or within, IMP PMID:37045865
- TEC1 (transcription factor TEC1): acts upstream of or within, IMP PMID:37045865

Identifier: GO:0007617
Synonyms: mating behaviour
Parent terms: is a reproductive behavior
